negative regulation of DNA replication
Gallus gallus, Gene Ontology annotations

Any process that stops, prevents, or reduces the frequency, rate or extent of DNA replication.

Identifier: GO:0008156
Synonyms: down regulation of DNA replication; down-regulation of DNA replication; downregulation of DNA replication
Parent terms: is a regulation of DNA replication; is a negative regulation of DNA metabolic process
Regulates: negatively regulates DNA replication
Child terms with annotated genes: negative regulation of DNA-templated DNA replication (7)
Aspect: biological process
Evidence codes: IEA electronic annotation; ISS sequence or structural similarity

Genes annotated directly (1):
- PDS5A (PDS5 cohesin associated factor A): involved in, IEA; ISS

Genes annotated directly: involved in, IEA (5):
ENPP7, TERF1, RAD17, GMNN, ATR

Further genes annotated to more specific terms (6):
CDT1, FBXO5, LIG3, MSH6, TIMELESS, TIPIN
